Gene set: Guanylate-binding protein, C-terminal
Species: Homo sapiens
Database: Harmonizome dataset InterPro Predicted Protein Domain Annotations
Link: https://www.ebi.ac.uk/interpro/entry/IPR003191
Set type: protein domain
Association: protein-protein domain associations by sequence similarity to domain signatures
Measurement: association by computational motif search

Genes (10):
- ATL1 (atlastin GTPase 1)
- ATL2 (atlastin GTPase 2)
- ATL3 (atlastin GTPase 3)
- GBP1 (guanylate binding protein 1)
- GBP2 (guanylate binding protein 2)
- GBP3 (guanylate binding protein 3)
- GBP4 (guanylate binding protein 4)
- GBP5 (guanylate binding protein 5)
- GBP6 (guanylate binding protein family member 6)
- GBP7 (guanylate binding protein 7)
